# RNA catabolic process

Organism: Candidozyma auris
Source: Gene Ontology annotations
Aspect: biological process
Evidence codes: IEA electronic annotation

The chemical reactions and pathways resulting in the breakdown of RNA, ribonucleic acid, one of the two main type of nucleic acid, consisting of a long, unbranched macromolecule formed from ribonucleotides joined in 3',5'-phosphodiester linkage.

Genes annotated directly: acts upstream of or within, IEA (6):
B9J08_003915 B9J08_000926 B9J08_003795 B9J08_000109 B9J08_004736 B9J08_003727

Further genes annotated to more specific terms (21):
- B9J08_000105
- B9J08_000353
- B9J08_000774
- B9J08_001026
- B9J08_001396
- B9J08_001453
- B9J08_002253
- B9J08_002649
- B9J08_002661
- B9J08_002675
- B9J08_002735
- B9J08_003870
- B9J08_003876
- B9J08_004051
- B9J08_004055
- B9J08_004523
- B9J08_004620
- B9J08_004655
- B9J08_004769
- CJI97_000442
- CJI97_000720

Identifier: GO:0006401
Synonyms: RNA breakdown; RNA catabolism; RNA degradation
Parent terms: is a RNA metabolic process; is a nucleic acid catabolic process
Child terms with annotated genes: mRNA catabolic process (19); tRNA decay (1); DNA replication, removal of RNA primer (1); polyadenylation-dependent RNA catabolic process (2); RNA surveillance (10)
